# TAL1

Organism: Homo sapiens
Source: Harmonizome dataset MSigDB Cancer Gene Co-expression Modules
Set type: co-expressed gene
Association: gene-gene associations by co-expression of genes across collections of microarray samples
Measurement: gene expression by microarray or RNA-seq

T-cell acute lymphocytic leukemia 1.  (NCBI Entrez Gene Database, 6886)

Genes (73):
- RHAG (Rh associated glycoprotein)
- SLC4A1 (solute carrier family 4 member 1 (Diego blood group))
- ANK1 (ankyrin 1)
- SELENBP1 (selenium binding protein 1)
- MPP1 (MAGUK p55 scaffold protein 1)
- TFRC (transferrin receptor)
- RANBP10 (RAN binding protein 10)
- AHSP (alpha hemoglobin stabilizing protein)
- HEBP1 (heme binding protein 1)
- BLVRB (biliverdin reductase B)
- HBD (hemoglobin subunit delta)
- MARCHF8 (membrane associated ring-CH-type finger 8)
- ERMAP (erythroblast membrane associated protein (Scianna blood group))
- CROCCP2 (CROCC pseudogene 2)
- ADD2 (adducin 2)
- HMBS (hydroxymethylbilane synthase)
- RHD (Rh blood group D antigen)
- TFDP1 (transcription factor Dp-1)
- TMCC2 (transmembrane and coiled-coil domain family 2)
- DCAF11 (DDB1 and CUL4 associated factor 11)
- GYPB (glycophorin B (MNS blood group))
- EIF1AY (eukaryotic translation initiation factor 1A Y-linked)
- GLRX5 (glutaredoxin 5)
- CA1 (carbonic anhydrase 1)
- H4C3 (H4 clustered histone 3)
- HBQ1 (hemoglobin subunit theta 1)
- XK (X-linked Kx blood group antigen, Kell and VPS13A binding protein)
- RHCE (Rh blood group CcEe antigens)
- MINPP1 (multiple inositol-polyphosphate phosphatase 1)
- NARF (nuclear prelamin A recognition factor)
- CDC27 (cell division cycle 27)
- EPB42 (erythrocyte membrane protein band 4.2)
- UBAC1 (UBA domain containing 1)
- KEL (Kell metallo-endopeptidase (Kell blood group))
- SLC12A3 (solute carrier family 12 member 3)
- GATA1 (GATA binding protein 1)
- TRAK2 (trafficking kinesin protein 2)
- BMP2K (BMP2 inducible kinase)
- PPOX (protoporphyrinogen oxidase)
- PRDX2 (peroxiredoxin 2)
- GYPE (glycophorin E (MNS blood group))
- KLF1 (KLF transcription factor 1)
- SPTB (spectrin beta, erythrocytic)
- CLIC2 (CLIC family member 2)
- CA2 (carbonic anhydrase 2)
- TAL1 (TAL bHLH transcription factor 1, erythroid differentiation factor)
- FECH (ferrochelatase)
- H1-0 (H1.0 linker histone)
- TSPAN5 (tetraspanin 5)
- SPTA1 (spectrin alpha, erythrocytic 1)
- GCLM (glutamate-cysteine ligase modifier subunit)
- BNIP3L (BCL2 interacting protein 3 like)
- NUDT4 (nudix hydrolase 4)
- GYPC (glycophorin C (Gerbich blood group))
- EIF2AK1 (eukaryotic translation initiation factor 2 alpha kinase 1)
- CAT (catalase)
- XPO7 (exportin 7)
- HDGF (heparin binding growth factor)
- ALAS2 (5'-aminolevulinate synthase 2)
- TRIM10 (tripartite motif containing 10)
- TSPO2 (translocator protein 2)
- CTSE (cathepsin E)
- NFE2 (nuclear factor, erythroid 2)
- UROD (uroporphyrinogen decarboxylase)
- ICAM4 (intercellular adhesion molecule 4 (Landsteiner-Wiener blood group))
- FBXO7 (F-box protein 7)
- SNCA (synuclein alpha)
- RAD23A (RAD23 nucleotide excision repair protein A)
- MAP2K3 (mitogen-activated protein kinase kinase 3)
- ALAD (aminolevulinate dehydratase)
- OSBP2 (oxysterol binding protein 2)
- SLC22A4 (solute carrier family 22 member 4)
- GYPA (glycophorin A (MNS blood group))

Link: http://www.broadinstitute.org/gsea/msigdb/cards/GNF2_TAL1
